paracoccidioidomycosis
Homo sapiens, Alliance of Genome Resources disease annotations

A primary systemic mycosis that results in systemic fungal infection located in mucosa, located in lymph nodes, located in bone, located in skin or located in lungs, has material basis in Paracoccidioides brasiliensis.

Identifier: DOID:12662
Synonyms: mucocutaneous-lymphangitic paracoccidioidomycosis; paracoccidioidal mycosis; paracoccidioidomycoses; South American blastomycosis
Parent terms: is a cutaneous mycosis; is a primary systemic mycosis; is a bone disease; is a cellulitis; is a lung disease; is a lymph node disease
Evidence codes: IAGP association of genotype and phenotype; IEP expression pattern

Associated genes (9):
- CFB (complement factor B): marker, IEP PMID:7921333
- TNF (tumor necrosis factor): implicated, IAGP PMID:17145373
- IL33 (interleukin 33): marker, IEP PMID:28992214
- IL33R (interleukin 33 receptor): marker, IEP PMID:28992214
- IL37 (interleukin 37): marker, IEP PMID:28992214
- IL18 (interleukin 18): marker, IEP PMID:28992214
- HLA-DRB1 (major histocompatibility complex, class II, DR beta 1): implicated, IAGP PMID:17325942
- IL32 (interleukin 32): marker, IEP PMID:33771629
- IL1B (interleukin 1 beta): marker, IEP PMID:28992214
